Relations of Homo sapiens NMT1 in MSigDB transcription factor motif sets, through Pathway Commons

NMT1 has its expression controlled by CDX2; ELK1; JUN; NFIL3; PAX4; PTF1A; SREBF1; VSX1; ZIC3.